Set: MP:0003794 delayed somite formation
Species: Mus musculus
Database: Enrichr library MGI Mammalian Phenotype 2017
Set type: genes associated with a phenotype

Genes (11):
Lmo2, Kdm6a, Tacc3, Itgb1, Sumo2, Mesp2, Dll3, Tmed2, Cyfip1, Notch1, Foxf1
